Organism: Homo sapiens
Source: miEAA, miRPathDB GO Cellular component mature

microRNAs (2):
- hsa-miR-200a-3p
- hsa-miR-27b-3p

microRNA set: Shc-EGFR complex
